microRNA set: activation of store-operated calcium channel activity (GO:0032237)
Species: Homo sapiens
Database: miEAA, GO Annotations indirect mature

microRNAs (34):
- hsa-miR-4778-3p
- hsa-miR-3184-5p
- hsa-miR-155-5p
- hsa-miR-6861-5p
- hsa-miR-1185-1-3p
- hsa-miR-185-3p
- hsa-miR-423-5p
- hsa-miR-620
- hsa-miR-1180-3p
- hsa-miR-1270
- hsa-miR-6793-3p
- hsa-miR-5194
- hsa-miR-6834-5p
- hsa-miR-185-5p
- hsa-miR-6875-3p
- hsa-miR-4683
- hsa-miR-769-3p
- hsa-miR-1185-2-3p
- hsa-miR-4711-3p
- hsa-miR-6783-5p
- hsa-miR-6738-5p
- hsa-let-7b-5p
- hsa-miR-4638-5p
- hsa-miR-1914-3p
- hsa-miR-1304-5p
- hsa-miR-6850-3p
- hsa-miR-6734-5p
- hsa-miR-1231
- hsa-miR-877-3p
- hsa-miR-3650
- hsa-miR-8055
- hsa-miR-17-3p
- hsa-miR-6776-5p
- hsa-miR-1226-5p
